Signature: Lung_not_cancer_DaSilva03_34genes
Species: Homo sapiens
Database: GeneSigDB
Description: Table 1. Differential gene expression detected by cDNA array analysis
Tissue: Lung not cancer
Study organism: Human
Platform: Custom cDNA Array
Source paper: PMID 12782081, Table11

Genes (10):
BTG2 ATF3 ICAM1 FN1 TNFAIP3 THBS1 EGR2 IRF1 EPHA2 EGR1
